Disease: chromosome 10q23 deletion syndrome
Species: Mus musculus
Database: Rat Genome Database disease ontology annotations
Description: A chromosomal deletion syndrome that is characterized by dysmorphic facies, developmental delay and multiple congenital abnormalities and huvenile polyposis, has material basis in recurrent deletions of chromosome 10q22.3-q23.2.
Identifier: DOID:0060389
Parent terms: is a chromosomal deletion syndrome; is a Adenomatous Polyps
Evidence codes: IAGP association of genotype and phenotype

Genes annotated directly (1):
- Bmpr1a (bone morphogenetic protein receptor, type 1A): IAGP from MouseDO
